Therapeutic Target Database, successful target

Drugs by highest clinical status
Approved: Tolperisone (modulator)
Phase 3: Eperisone (modulator)
Phase 1: GCC-1290K (modulator)

Class: Voltage-gated ion channel
Target: Voltage-gated calcium channel (Cav)
